Organism: Homo sapiens
Source: Harmonizome dataset DrugBank Drug Targets
Set type: drug
Association: protein-drug associations by manual literature curation
Measurement: association by literature curation

Genes (11):
C1QA, C1QB, C1QC, C1R, FCGR1A, FCGR2A, FCGR2B, FCGR2C, FCGR3A, FCGR3B, MS4A1

Gene set: Tositumomab
Link: http://www.drugbank.ca/drugs/DB00081
